GO term: SUMO binding
Species: Candidozyma auris
Database: Gene Ontology annotations
Description: Binding to the small ubiquitin-like protein SUMO.
Identifier: GO:0032183
Parent terms: is a ubiquitin-like protein binding
Aspect: molecular function
Evidence codes: IEA electronic annotation

Genes annotated directly (1):
- B9J08_003077: enables, IEA
